Organism: Sus scrofa
Source: Gene Ontology annotations
Aspect: molecular function
Evidence codes: IBA biological aspect of ancestor; IEA electronic annotation

Genes annotated directly (3):
- CSF1 (colony stimulating factor 1): enables, IEA
- IL34 (interleukin 34): enables, IEA; IBA
- STAP1 (signal transducing adaptor family member 1): enables, IEA

GO term: macrophage colony-stimulating factor receptor binding
Binding to a macrophage colony-stimulating factor receptor.
Identifier: GO:0005157
Synonyms: M-CSF receptor binding; macrophage colony stimulating factor receptor binding
Parent terms: is a cytokine receptor binding
